# alcohol dehydrogenase [NAD(P)+] activity

Organism: Homo sapiens
Source: Gene Ontology annotations
Aspect: molecular function
Evidence codes: IDA direct assay; IEA electronic annotation

Catalysis of the reaction: an alcohol + NAD(P)+ = an aldehyde or ketone + NAD(P)H + H+.

Genes annotated directly (2):
- CBR1 (carbonyl reductase 1): enables, IEA
- DHRS4 (dehydrogenase/reductase 4): enables, IDA PMID:18571493

Further genes annotated to more specific terms (56):
- ADH1A (alcohol dehydrogenase 1A (class I), alpha polypeptide)
- ADH1B (alcohol dehydrogenase 1B (class I), beta polypeptide)
- ADH1C (alcohol dehydrogenase 1C (class I), gamma polypeptide)
- ADH4 (alcohol dehydrogenase 4 (class II), pi polypeptide)
- ADH5 (alcohol dehydrogenase 5 (class III), chi polypeptide)
- ADH6 (alcohol dehydrogenase 6 (class V))
- ADH7 (alcohol dehydrogenase 7 (class IV), mu or sigma polypeptide)
- ADHFE1 (alcohol dehydrogenase iron containing 1)
- AKR1A1 (aldo-keto reductase family 1 member A1)
- AKR1B1 (aldo-keto reductase family 1 member B)
- AKR1B10 (aldo-keto reductase family 1 member B10)
- AKR1B15 (aldo-keto reductase family 1 member B15)
- AKR1C1 (aldo-keto reductase family 1 member C1)
- AKR1C2 (aldo-keto reductase family 1 member C2)
- AKR1C3 (aldo-keto reductase family 1 member C3)
- AKR1C4 (aldo-keto reductase family 1 member C4)
- AKR1C8 (aldo-keto reductase family 1 member C8)
- AKR1D1 (aldo-keto reductase family 1 member D1)
- AKR1E2 (aldo-keto reductase family 1 member E2)
- AKR7A2 (aldo-keto reductase family 7 member A2)
- AKR7A3 (aldo-keto reductase family 7 member A3)
- AKR7L (aldo-keto reductase family 7 like (gene/pseudogene))
- CBR3 (carbonyl reductase 3)
- DCXR (dicarbonyl and L-xylulose reductase)
- DHRS1 (dehydrogenase/reductase 1)
- DHRS2 (dehydrogenase/reductase 2)
- DHRS3 (dehydrogenase/reductase 3)
- DHRS4L1 (dehydrogenase/reductase 4 like 1 (pseudogene))
- DHRS4L2 (dehydrogenase/reductase 4 like 2)
- DHRS7 (dehydrogenase/reductase 7)
- DHRS7C (dehydrogenase/reductase 7C)
- DHRS9 (dehydrogenase/reductase 9)
- DHRSX (dehydrogenase/reductase X-linked)
- H6PD (hexose-6-phosphate dehydrogenase/glucose 1-dehydrogenase)
- HSD11B1 (hydroxysteroid 11-beta dehydrogenase 1)
- HSD17B10 (hydroxysteroid 17-beta dehydrogenase 10)
- HSD17B13 (hydroxysteroid 17-beta dehydrogenase 13)
- HSD17B6 (hydroxysteroid 17-beta dehydrogenase 6)
- HSD3B1 (hydroxy-delta-5-steroid dehydrogenase, 3 beta- and steroid delta-isomerase 1)
- HSD3B2 (hydroxy-delta-5-steroid dehydrogenase, 3 beta- and steroid delta-isomerase 2)
- KCNAB1 (potassium voltage-gated channel subfamily A regulatory beta subunit 1)
- KCNAB2 (potassium voltage-gated channel subfamily A regulatory beta subunit 2)
- KCNAB3 (potassium voltage-gated channel subfamily A regulatory beta subunit 3)
- MIOX (myo-inositol oxygenase)
- RDH10 (retinol dehydrogenase 10)
- RDH11 (retinol dehydrogenase 11)
- RDH12 (retinol dehydrogenase 12)
- RDH13 (retinol dehydrogenase 13)
- RDH14 (retinol dehydrogenase 14)
- RDH16 (retinol dehydrogenase 16)
- RDH5 (retinol dehydrogenase 5)
- RDH8 (retinol dehydrogenase 8)
- SDR16C5 (short chain dehydrogenase/reductase family 16C member 5)
- SDR9C7 (short chain dehydrogenase/reductase family 9C member 7)
- SORD (sorbitol dehydrogenase)
- SPR (sepiapterin reductase)

Identifier: GO:0018455
Parent terms: is a oxidoreductase activity, acting on the CH-OH group of donors, NAD or NADP as acceptor
Child terms with annotated genes: alcohol dehydrogenase (NAD+) activity (30); alcohol dehydrogenase (NADP+) activity (39)
